Organism: Danio rerio
Source: ZFIN single-gene phenotypes, by affected structure or process
Aspect: biological process

Genes whose perturbation gives this phenotype (1):
- ybx1 (Y box binding protein 1): (premature) ybx1<sa42/+> ZDB-PUB-130919-1

Further genes annotated to more specific terms (51):
ago2, bcas2, bms1, bud13, coil, ddx39ab, ddx46, dhx15, dhx8, dicer1, dkc1, eftud2, esf1, fbl, gnl2, gnl3, gnl3l, henmt1, ik, ints11, ints5, lsm8, mphosph10, mto1, nol9,
nop10, nucleolin, prpf8, rbm24a, rbm24b, rbmx2, rcl1, rnpc3, rpl22l1, sart3, sfpq, smn1, snapc3, snip1, snord13, snrnp200, snrpc, tnpo3, tp53, trmu, trnt1, upf1, utp25, utp3, wdr36,
wdr43

Phenotype: RNA processing
Any process involved in the conversion of one or more primary RNA transcripts into one or more mature RNA molecules.
Identifier: GO:0006396
Parent terms: is a primary metabolic process; part of gene expression; part of RNA biosynthetic process
Child terms with annotated genes: mitochondrial RNA processing (2); rRNA processing (17); mRNA processing (28); tRNA processing (2); RNA splicing (23); RNA 3'-end processing (2); regulatory ncRNA processing (2)
